AKT3-IT1
Homo sapiens, Enrichr library lncHUB lncRNA Co-Expression

Set type: genes whose expression correlates most with the named gene across public RNA-seq samples
Resource: https://amp.pharm.mssm.edu/lnchub/

Genes (100):
TSSK4 USP34 SPDYE9 NUTM2G MACF1 TAS2R19 SPDYE21 PHIP HMBOX1 GCNT7 GPR52 OCLM BPTF ATAD2B ARID1B ERCC6L2 ASH1L ANKAR TUT4 MBD5 LRRC37A2 TAS2R46 KANSL1 SPDYE16 SUMO4
ARL17A GPATCH2L ZNF81 TAS2R30 KMT2C SPDYE2B INO80D NBPF19 ZC3H6 TNRC6B MYCBP2 PAN3 NFAT5 VPS13C HELZ SHPRH BIRC6 OR2L5 ZNF573 EBLN2 SPATA31G1 ZNF808 SMG1 MDM4 TAS2R4
OR52H1 ELK4 STARD9 ANKRD61 PHC3 ZNF852 BAZ2B CENPC UBN2 ZNF782 C11orf65 OR51C1 TET2 JMJD1C OR52B6 ZNF460 OR1L6 PROX2 VPS13B SPDYE6 NOTCH2NLA BTBD18 ASB14 TAS2R3 AGO3
ANKRD36 ZNF141 PRSS48 TAS2R13 RICTOR RC3H1 BDP1 SPDYE1 USF3 ANKRD36B ZBTB20 NKTR SPDYE5 LNPEP N4BP2L2 MGA KMT2A PBOV1 ANKRD44 LRRC37A POU5F2 ALMS1 SPDYE2 CHD9 ZBTB37
